Organism: Homo sapiens
Source: Harmonizome dataset HMDB Metabolites of Enzymes
Set type: metabolite
Association: protein-metabolite associations by manual literature curation
Measurement: association by literature curation

Genes (34):
APOA1, APOA4, APOA5, APOB, APOC3, APOE, CD36, CEL, CES1, CETP, CPT1A, CPT1B, CPT2, DGAT1, DGAT2, LIPA, LIPC, LIPE, LIPF, LIPG, LPL, MGLL, MOGAT1, MOGAT2, MOGAT3,
MTTP, P4HB, PLB1, PNLIP, PNLIPRP1, PNLIPRP2, PNPLA3, PNPLA4, SLC27A1

Set: TG(16:0/20:2n6/22:4(7Z,10Z,13Z,16Z))
Link: http://www.hmdb.ca/metabolites/HMDB44324
